Organism: Drosophila melanogaster
Source: Gene Ontology annotations
Aspect: cellular component
Evidence codes: IBA biological aspect of ancestor; IDA direct assay; IEA electronic annotation; ISS sequence or structural similarity

Genes annotated directly (26):
- TBC1D23 (TBC1 domain family member 23): is active in, IBA | located in, IDA PMID:31242864
- CG5934 (uncharacterized protein): colocalizes with, IBA
- Arl1 (ADP ribosylation factor-like 1): located in, IDA PMID:22291037
- Pi4KIIalpha (Phosphatidylinositol 4-kinase II alpha): is active in, IBA | located in, IDA PMID:22791894
- Vps52 (Vacuolar protein sorting 52): located in, IDA PMID:25795912
- Csas (CMP-sialic acid synthase): located in, IDA PMID:23884937
- Sec71 (Secretory 71): is active in, IBA | located in, IDA PMID:22291037
- ATP7 (ATP7): is active in, IBA | located in, IEA
- Rab9 (Rab9): located in, IDA PMID:23322046
- myd (mayday): is active in, IDA PMID:33667157
- lqfR (liquid facets-Related): located in, IDA PMID:22043285
- Chc (Clathrin heavy chain): located in, IDA PMID:20067992; IDA PMID:21490149
- Rab32 (Rab32): is active in, IBA | located in, IEA
- Golgin104 (Golgin 104): is active in, IBA | located in, IDA PMID:25453831
- CG6962 (uncharacterized protein): located in, ISS PMID:16517606
- Gga (Golgi-localized, gamma-adaptin ear containing, ARF binding protein): is active in, IBA | located in, IDA PMID:20067992; IEA
- Rab14 (Rab14): located in, IEA
- Lerp (lysosomal enzyme receptor protein): is active in, IBA | located in, IDA PMID:20067992
- Arfip (Arfaptin): located in, IDA PMID:23596322
- AP-1gamma (Adaptor Protein complex 1, gamma subunit): located in, IDA PMID:21194948; IDA PMID:21490149
- CG10365 (uncharacterized protein): located in, ISS
- Gorab (Golgin, RAB6 interacting): located in, IDA PMID:29892014; IDA PMID:33704067
- Rab30 (Rab30): is active in, IBA | located in, IDA PMID:19427848
- Arl5 (ADP-ribosylation factor-like 5): is active in, IBA | located in, IDA PMID:25795912
- AP-1-2beta (Adaptor Protein complex 1/2, beta subunit): is active in, IBA | located in, IDA PMID:8006084
- Tsp68C (Tetraspanin 68C): located in, IDA PMID:15480416

Genes annotated directly: is active in, IBA (20):
AP-1mu ATP8A ATP8B Bruce brun CG15099 CG31729 CG3652 CG7083 cm Fur1 Fur2 IPIP pigeon rb rgn sau Sys1 Trs33 Yip1d1

Further genes annotated to more specific terms (8):
Afti, CG13784, CG15743, Golgin245, Nhe1, PICK1, Scamp, Tmf

GO term: trans-Golgi network
The network of interconnected tubular and cisternal structures located within the Golgi apparatus on the side distal to the endoplasmic reticulum, from which secretory vesicles emerge. The trans-Golgi network is important in the later stages of protein secretion where it is thought to play a key role in the sorting and targeting of secreted proteins to the correct destination.
Identifier: GO:0005802
Synonyms: TGN; trans Golgi network
Parent terms: is a Golgi apparatus subcompartment
Child terms with annotated genes: trans-Golgi network membrane (9)
